TG(24:1(15Z)/16:0/18:3(9Z,12Z,15Z))
Homo sapiens, Harmonizome dataset HMDB Metabolites of Enzymes

Link: http://www.hmdb.ca/metabolites/HMDB51958
Set type: metabolite
Association: protein-metabolite associations by manual literature curation
Measurement: association by literature curation

Genes (34):
PNPLA4, APOA1, CES1, APOA5, LIPF, PNLIPRP1, SLC27A1, DGAT1, LIPC, MOGAT3, MGLL, PNPLA3, LPL, CPT2, LIPE, APOB, CPT1B, PNLIPRP2, MTTP, CD36, APOA4, APOE, DGAT2, CETP, P4HB,
APOC3, LIPA, PNLIP, MOGAT2, PLB1, CEL, CPT1A, LIPG, MOGAT1
